Molluscum contagiosum virus subtype 1 MC157R (gene: MC157R)
Homo sapiens, Enrichr library Virus-Host PPI P-HIPSTer 2020

Set type: human proteins that interact, or are predicted to interact, with a virus or viral protein
Resource: http://phipster.org/

Genes (55):
GSK3B, TRGV3, HSPA5, YWHAH, CEACAM4, YWHAE, CEACAM21, EZR, STAT3, CD200R1L, CDK2, TRA, LILRB2, EGFR, BTNL3, ARHGEF4, MPZL3, VCAM1, PSG9, ATM, BRCA1, FN1, PSG5, LILRB1, STAT1,
HSPA4, PSG6, YWHAQ, UBD, SRC, CSNK2A1, KIR3DS1, SFN, YWHAG, PSG3, PSG2, ITGA4, CEACAM19, GRB2, PSG8, TRB, MSN, ELAVL1, UBC, PSG11, CEACAM16, TTN, YWHAZ, B2M, CD8A,
YWHAB, PSMD4, PSG4, ESR1, TRIB3
